adherens junction organization
Xenopus tropicalis, Gene Ontology annotations

A process that is carried out at the cellular level which results in the assembly, arrangement of constituent parts, or disassembly of an adherens junction. An adherens junction is a cell-cell junction composed of the epithelial cadherin-catenin complex at which the cytoplasmic face of the plasma membrane is attached to actin filaments.

Identifier: GO:0034332
Synonyms: adherens junction organisation
Parent terms: is a cell-cell junction organization
Child terms with annotated genes: adherens junction assembly (2); adherens junction maintenance (3)
Aspect: biological process
Evidence codes: IBA biological aspect of ancestor

Genes annotated directly: involved in, IBA (27):
- cdh18 (cadherin 18)
- cdh26 (cadherin 26)
- cdh10 (cadherin 10, type 2 (T2-cadherin))
- cdh7 (cadherin 7)
- cdh16 (cadherin 16)
- cdh6 (cadherin 6)
- cdh22 (cadherin 22)
- cdh1 (cadherin 1, type 1)
- cdh8 (cadherin 8)
- cdh4 (cadherin 4)
- LOC101733157 (cadherin-related family member 5)
- celsr3 (cadherin EGF LAG seven-pass G-type receptor 3)
- LOC100492690 (cadherin-like protein 26)
- cdh20 (cadherin 20)
- cdhr2 (cadherin related family member 2)
- cdh13 (cadherin 13)
- cdh2 (cadherin 2)
- csk (C-terminal Src kinase)
- cdh12 (cadherin 12, type 2 (N-cadherin 2))
- cdh3 (cadherin 3)
- cdh5 (cadherin 5)
- cdh17 (cadherin 17)
- cdh19 (cadherin 19, type 2)
- cdh24 (cadherin 24)
- cdh15 (cadherin 15)
- cdh11 (cadherin 11)
- cdh9 (cadherin 9, type 2 (T1-cadherin))

Further genes annotated to more specific terms (5):
afdn mtss1 plekha7 tbcd znf703
